Organism: Rattus norvegicus
Source: Rat Genome Database disease ontology annotations
Evidence codes: ISO sequence orthology; ISS sequence or structural similarity

Genes annotated directly (1):
- Cacna1f (calcium voltage-gated channel subunit alpha1 F): ISO from OMIM; ISO from ClinVar PMID:10900517; ISS from MouseDO

Disease: congenital stationary night blindness 2A
A congenital stationary night blindness that has material basis in mutation in the CACNA1F gene on chromosome Xp11.23.
Identifier: DOID:0110871
Synonyms: congenital stationary night blindness 2A, X-linked; congenital stationary night blindness, type 2; congenital stationary night blindness type 2A; CSNB2; CSNB2A; CSNB, incomplete, X-linked
Parent terms: is a congenital stationary night blindness; is a X-linked recessive disease
